# Protein Localization to Chromosome (GO:0034502)

Organism: Homo sapiens
Source: Enrichr library GO Biological Process 2026
Set type: genes annotated to a Gene Ontology biological process
Resource: http://www.geneontology.org/

Genes (60):
TINF2, BRD3, H2AX, HLTF, HASPIN, FAM47E, CHMP7, ZMYND8, TONSL, MCM8, NBN, CTCF, MMS22L, SLF2, IFFO1, ERCC6, ATRX, TNRC18, MCM9, HTATSF1, MRNIP, XRCC4, TERF2, INTS8, RAD21,
RPA1, BRD2, G2E3, SLF1, TNKS2, SIRT6, PARP1, TP53BP1, RPA2, TERF2IP, PLK1, ATR, APLF, SPIN1, TPP1, INTS6, PARP3, ACD, TOPBP1, RB1, TNKS, CENPA, MDC1, BOD1, MSL2,
ESR1, UHRF1, RAD17, WAPL, PRDM16, PINX1, LEMD2, RHNO1, LEF1, XRCC5
